Set: KLF2 INDUCED
Species: Homo sapiens
Database: SignatureDB (Staudt laboratory)

Genes (106):
- ARHGEF10
- ARHGEF18
- ATP6V0D1
- BCL7A
- BIN1
- PRMT2IP
- CACNA1H
- CALM1
- CAPG
- CASP10
- CASP8
- CCND2
- CD47
- CD52
- CD53
- CDC25B
- CDKN2D
- CHST6
- CRBN
- CREBBP
- CRIP1
- CX3CR1
- CXCR3
- DOK2
- ELF4
- ELN
- EMP3
- ESYT1
- FAM53B
- RIPOR2
- FAM89B
- FBLN2
- FHL2
- FLNA
- FMNL1
- GLG1
- GNS
- ADGRG1
- GZMA
- H2AZ2
- HLA-A
- HLA-B
- HLA-E
- HLA-F
- HLA-G
- ARHGAP45
- ID3
- IL10RA
- ITGA6
- KLF2
- KRCC1
- KRT1
- LAMP1
- LAT
- LGALS1
- LTB
- LY6E
- MBD2
- MEGF9
- NBEAL2
- NKG7
- OSBPL8
- PAFAH1B1
- PHF2
- PIK3C2B
- PLEC
- PLP2
- PRF1
- PRKCB
- PTPRC
- PXN
- RAP1GAP2
- RASGRP1
- RBM8A
- RCBTB2
- RCN1
- RGS14
- RUNX1
- S100A10
- S100A4
- S1PR1
- SETD1B
- SH3BP5
- SIT1
- SLC12A7
- SP100
- SPN
- STK38
- SULT1A1
- SUN1
- TAP1
- TGFB1
- TIAM1
- TINF2
- TMC6
- PGAP6
- TMSB10
- TPO
- TPST2
- TRAT1
- TRIB2
- TTC21B
- UBXN11
- ULK1
- VEZF1
- WDR18
